Organism: Homo sapiens
Source: Enrichr library ClinVar 2025
Set type: genes associated with a disease
Resource: https://www.ncbi.nlm.nih.gov/clinvar/

Genes (16):
MTHFR, GNAO1, TTR, SYNE1, CREBBP, DDX3X, MTOR, KMT2C, ANKRD11, WAC, KCNB1, ALG13, TUBA1A, KMT2A, KDM5C, KANK1

Gene set: RARE GENETIC INTELLECTUAL DISABILITY
